nucleus-vacuole junction
Arabidopsis thaliana, Gene Ontology annotations

An organelle membrane contact site formed between the vacuole membrane and the outer nuclear membrane. In S. cerevisiae these contacts are mediated through direct physical interaction between Vac8p and Nvj1p.

Identifier: GO:0071561
Synonyms: nucleus-vacuole membrane contact site; NV junction; NVJ
Parent terms: is a organelle membrane contact site
Aspect: cellular component
Evidence codes: IBA biological aspect of ancestor

Genes annotated directly (1):
- VPS15 (protein kinase family protein / WD-40 repeat family protein): is active in, IBA
